# hereditary spherocytosis type 3

Organism: Homo sapiens
Source: GenCC gene-disease validity submissions

Genes (1):
- SPTA1 (spectrin alpha, erythrocytic 1): strong (autosomal recessive, Ambry Genetics); strong (autosomal recessive, Labcorp Genetics (formerly Invitae)) PMID:8941647 PMID:15384986; definitive (autosomal recessive, Laboratory for Molecular Medicine); strong (autosomal recessive, PanelApp Australia) PMID:3785322 PMID:8018926

Identifier: MONDO:0010053
